microRNA set: pericellular basket (GO:1990030)
Species: Mus musculus
Database: miEAA, GO Annotations indirect mature

microRNAs (19):
mmu-miR-129-1-3p mmu-miR-129-2-3p mmu-miR-129-5p mmu-miR-136-5p mmu-miR-1896 mmu-miR-202-5p mmu-miR-297a-5p mmu-miR-301b-3p mmu-miR-3064-5p mmu-miR-3085-3p mmu-miR-324-3p mmu-miR-329-3p mmu-miR-331-3p mmu-miR-3470a mmu-miR-362-3p mmu-miR-425-5p mmu-miR-467b-5p mmu-miR-541-5p mmu-miR-712-5p
